Organism: Mus musculus
Source: CellMarker 2.0
Tissue: Lung
Condition: Renal adenocarcinoma

Marker genes (3):
- Chchd10 (coiled-coil-helix-coiled-coil-helix domain containing 10): experiment (PMID 34133923)
- Fxyd2 (FXYD domain-containing ion transport regulator 2): experiment (PMID 34133923)
- S100a6 (S100 calcium binding protein A6 (calcyclin)): experiment (PMID 34133923)

Cell type: Cancer cell, Lung, Renal adenocarcinoma
Cell Ontology: CL:0001064
Papers: Tumor vessel co-option probed by single-cell analysis. Cell reports 2021 (PMID 34133923)
